Gene-disease associations from all sources, text mining included, DisGeNET
Organism: Homo sapiens

Hypoplastic coccygeal vertebrae: RPS19, CDK13
Hypoplastic distal humeri: FZD2, GPC6
Hypoplastic distal radial epiphyses: IFIH1
Hypoplastic enamel-onycholysis-hypohidrosis syndrome: MSX1, IL6, TNF
Hypoplastic female external genitalia: ROR2, GMNN, NXN
Hypoplastic heart: CHRNA1, CHRND, CHRNG
Hypoplastic helices: HOXA2, PAH, PBX1, TMEM94
Hypoplastic iliac body: FLNB, LIFR, POP1, B3GALT6
Hypoplastic inferior ilia: RUNX2, PCYT1A, SOX9
Hypoplastic inferior pubic rami: KAT6B
Hypoplastic ischiopubic rami: ABCC9
Hypoplastic lacrimal duct: COL3A1, FGF10, FGFR3, FGFR2
Hypoplastic left atrium: STRA6
Hypoplastic nasal bridge: DHCR24, GHR, KRAS
Hypoplastic nasal septum: FLNB, NOG
Hypoplastic nasal tip: DHCR7, EFNB1
Hypoplastic olfactory lobes: PEX1
Hypoplastic philtrum: ATRX, EXT2
Hypoplastic pituitary gland: POU1F1, PRL, SLC20A1
Hypoplastic pubic rami: LETM1, NSD2, NELFA
Hypoplastic pulmonary veins: GDF1, CRTAP, RSPO2
Hypoplastic radial head: LMX1B, NIPBL
Hypoplastic sacral vertebrae: RPS19
Hypoplastic sacrum: ROR2, HAAO, POC1A
Hypoplastic spinal processes: NOG
Hypoplastic spleen: FAM111A, STRA6
Hypoplastic superior helix: GNAI3, PLCB4, TFAP2A, FRAS1
Hypoplastic sweat glands: KDF1
Hypoplastic thumbnail: KCNH1
Hypoplastic tibia and postaxial polydactyly syndrome: ZRS
Hypoplastic-absent sebaceous glands: EDA
Hypoplastic/absent/deformed radius: TBX3
Hypopnea syndrome: HTR2A, CAPN10
Hypoprebetalipoproteinemia: LPA
Hypoproteinemia, Hypercatabolic: B2M, ALB
Hypoproteinemic edema: TMPRSS15
Hypoprothrombinemias: F2
Hyporeflective spaces on macular OCT: SELENOI
Hyporeflexia of upper limbs: CACNA1C, TRNE, RYR1, ST3GAL5, ATP6AP2
Hyposegmentation of neutrophil nuclei: CEBPE, LBR, SF3B1, TET2
